# Hnf4g

Organism: Mus musculus
Source: miEAA, miRTarBase mature

microRNAs (2):
mmu-miR-141-3p, mmu-miR-200a-3p
